Set: Breast Density
Species: Homo sapiens
Database: Enrichr library PhenGenI Association 2021
Set type: genes mapped to variants associated with a trait
Resource: https://www.ncbi.nlm.nih.gov/gap/phegeni

Genes (106):
- AGBL1 (AGBL carboxypeptidase 1)
- AHCYP2 (adenosylhomocysteinase pseudogene 2)
- AJAP1 (adherens junctions associated protein 1)
- ANO5 (anoctamin 5)
- AOAH (acyloxyacyl hydrolase)
- ARL6IP1P3 (ARF like GTPase 6 interacting protein 1 pseudogene 3)
- ASTN2 (astrotactin 2)
- AUTS2 (activator of transcription and developmental regulator AUTS2)
- BBS2 (Bardet-Biedl syndrome 2)
- BNIP3 (BCL2 interacting protein 3)
- BRINP1 (BMP/retinoic acid inducible neural specific 1)
- BTF3P14 (basic transcription factor 3 pseudogene 14)
- CACNA2D1 (calcium voltage-gated channel auxiliary subunit alpha2delta 1)
- CAMTA1 (calmodulin binding transcription activator 1)
- CDC14C (cell division cycle 14C)
- CETN1 (centrin 1)
- CGNL1 (cingulin like 1)
- CHD5 (chromodomain helicase DNA binding protein 5)
- CNTN5 (contactin 5)
- CNTN6 (contactin 6)
- COL13A1 (collagen type XIII alpha 1 chain)
- COLEC12 (collectin subfamily member 12)
- CRK (CRK proto-oncogene, adaptor protein)
- CSMD1 (CUB and Sushi multiple domains 1)
- CTAGE16P (CTAGE family member 16, pseudogene)
- DLG2 (discs large MAGUK scaffold protein 2)
- DNAJA1P1 (DnaJ heat shock protein family (Hsp40) member A1 pseudogene 1)
- DOCK8 (dedicator of cytokinesis 8)
- ENO1P1 (enolase 1 pseudogene 1)
- FBXW2 (F-box and WD repeat domain containing 2)
- HCN4 (hyperpolarization activated cyclic nucleotide gated potassium channel 4)
- HNRNPA1P74 (heterogeneous nuclear ribonucleoprotein A1 pseudogene 74)
- HPRT1P2 (hypoxanthine phosphoribosyltransferase 1 pseudogene 2)
- HTR1A (5-hydroxytryptamine receptor 1A)
- ICA1 (islet cell autoantigen 1)
- IGBP1P5 (IGBP1 pseudogene 5)
- INHBB (inhibin subunit beta B)
- ISCA1P1 (iron-sulfur cluster assembly 1 pseudogene 1)
- JAKMIP3 (Janus kinase and microtubule interacting protein 3)
- KCNAB2 (potassium voltage-gated channel subfamily A regulatory beta subunit 2)
- LAMA4 (laminin subunit alpha 4)
- LCTL (lactase like)
- LGALS8 (galectin 8)
- LINC01134 (long independently transcribed non-coding RNA 1134)
- LOC101928923 (uncharacterized LOC101928923)
- LOC101928989
- MAPK10 (mitogen-activated protein kinase 10)
- MEGF9 (multiple EGF like domains 9)
- MGARP (mitochondria localized glutamic acid rich protein)
- MIR147A (microRNA 147a)
- MIR183 (microRNA 183)
- MIR3201 (microRNA 3201)
- MIR4275 (microRNA 4275)
- MIR4300 (microRNA 4300)
- MIR5579 (microRNA 5579)
- MN1 (MN1 proto-oncogene, transcriptional regulator)
- MT4 (metallothionein 4)
- MTHFD2P5 (methylenetetrahydrofolate dehydrogenase (NADP+ dependent) 2, methenyltetrahydrofolate cyclohydrolase pseudogene 5)
- MYO18B (myosin XVIIIB)
- NELL1 (neural EGFL like 1)
- NPHP4 (nephrocystin 4)
- NUBP1 (NUBP iron-sulfur cluster assembly factor 1, cytosolic)
- OXR1 (oxidation resistance 1)
- PCLO (piccolo presynaptic cytomatrix protein)
- PDGFB (platelet derived growth factor subunit B)
- PGAM1P1 (phosphoglycerate mutase 1 pseudogene 1)
- PHF19 (PHD finger protein 19)
- PIAS1 (protein inhibitor of activated STAT 1)
- PITPNC1 (phosphatidylinositol transfer protein cytoplasmic 1)
- PLK2 (polo like kinase 2)
- PPP1R14BP3 (protein phosphatase 1 regulatory inhibitor subunit 14B pseudogene 3)
- PPP2R2D (protein phosphatase 2 regulatory subunit Bdelta)
- PSAT1P1 (phosphoserine aminotransferase 1 pseudogene 1)
- PTPRR (protein tyrosine phosphatase receptor type R)
- RBMXP1 (RBMX pseudogene 1)
- RHAG (Rh associated glycoprotein)
- RNA5SP231 (RNA, 5S ribosomal pseudogene 231)
- RNA5SP337 (RNA, 5S ribosomal pseudogene 337)
- RNA5SP347 (RNA, 5S ribosomal pseudogene 347)
- RNA5SP397 (RNA, 5S ribosomal pseudogene 397)
- RNU7-65P (RNA, U7 small nuclear 65 pseudogene)
- RPL15P22 (ribosomal protein L15 pseudogene 22)
- RPL19P11 (ribosomal protein L19 pseudogene 11)
- RPL3 (ribosomal protein L3)
- RPL4 (ribosomal protein L4)
- RSL24D1 (ribosomal L24 domain containing 1)
- SLIT2 (slit guidance ligand 2)
- SMAD3 (SMAD family member 3)
- SMAD6 (SMAD family member 6)
- SNORD116-3 (small nucleolar RNA, C/D box 116-3)
- SNORD18A (small nucleolar RNA, C/D box 18A)
- SNTG1 (syntrophin gamma 1)
- SOX2-OT (SOX2 overlapping transcript)
- SYN3 (synapsin III)
- TAFA5 (TAFA chemokine like family member 5)
- TAS1R2 (taste 1 receptor member 2)
- TBC1D9 (TBC1 domain family member 9)
- TEKT5 (tektin 5)
- TMEM132D (transmembrane protein 132D)
- TTC39C (tetratricopeptide repeat domain 39C)
- UBE2H (ubiquitin conjugating enzyme E2 H)
- VPS13C (vacuolar protein sorting 13 homolog C)
- VWC2 (von Willebrand factor C domain containing 2)
- WSCD1 (WSC domain sialate O sulfotransferase 1)
- YWHAE (tyrosine 3-monooxygenase/tryptophan 5-monooxygenase activation protein epsilon)
- ZWILCH (zwilch kinetochore protein)
